Compounds and their targets, Probes & Drugs
Organism: Homo sapiens

WAY-350725: FTL (biochemical pActivity 4.65)
WAY-233515: FTL (biochemical pActivity 4.65)
PD230630: FTL (biochemical pActivity 4.65)
PD241791: FTL (biochemical pActivity 4.65)
WAY-643481: FTL (biochemical pActivity 4.65); ALDH1A1 (biochemical pActivity 4.4)
ML213 Analog: FTL (biochemical pActivity 4.65); AMPC (biochemical pActivity 6.5)
WAY-303292: FTL (biochemical pActivity 4.65); HPGD (biochemical pActivity 4.55)
PD132712: FTL (biochemical pActivity 4.65); KMT2A (biochemical pActivity 4.5); RORC (biochemical pActivity 5.2)
PD218014: FTL (biochemical pActivity 4.65); L3MBTL1 (biochemical pActivity 5.2)
PD233232: FTL (biochemical pActivity 4.65); MAPT (biochemical pActivity 5.45)
PD120969: FTL (biochemical pActivity 4.65); PGR (cellular pActivity 5.07)
PD226789: FTL (biochemical pActivity 4.65); PKM (biochemical pActivity 5.0)
PD230546: FTL (biochemical pActivity 4.68); KMT2A (biochemical pActivity 4.8); MEN1 (biochemical pActivity 4.8)
WAY-387949: FTL (biochemical pActivity 4.7)
PD230398: FTL (biochemical pActivity 4.7)
PD230822: FTL (biochemical pActivity 4.7)
PD233032: FTL (biochemical pActivity 4.7)
PD229634: FTL (biochemical pActivity 4.7); AMPC (biochemical pActivity 4.35); POLB (biochemical pActivity 4.55)
WAY-625915: FTL (biochemical pActivity 4.7); HPGD (biochemical pActivity 4.4); POLB (biochemical pActivity 5.1)
PD229312: FTL (biochemical pActivity 4.7); KMT2A (biochemical pActivity 4.9); MEN1 (biochemical pActivity 4.9)
PD233856: FTL (biochemical pActivity 4.7); MAPT (biochemical pActivity 4.55)
WAY-612763: FTL (biochemical pActivity 4.7); POLB (biochemical pActivity 6.85); KMT2A (biochemical pActivity 4.15)
PD231381: FTL (biochemical pActivity 4.7); POLB (biochemical pActivity 7.0)
PD232533: FTL (biochemical pActivity 4.7); RORC (biochemical pActivity 5.0)
WAY-388141: FTL (biochemical pActivity 4.75)
PD227240: FTL (biochemical pActivity 4.75)
BUTYLATED HYDROXYANISOLE: FTL (biochemical pActivity 4.75); ALDH1A1 (biochemical pActivity 4.6); GAA (biochemical pActivity 4.7)
WAY-385424: FTL (biochemical pActivity 4.75); HPGD (biochemical pActivity 4.55); ALDH1A1 (biochemical pActivity 4.65)
WAY-299369: FTL (biochemical pActivity 4.75); RECA (biochemical pActivity 5.3); DNAB (biochemical pActivity 4.89)
PD232112: FTL (biochemical pActivity 4.75); RORC (biochemical pActivity 4.8)
PD230066: FTL (biochemical pActivity 4.75); RORC (biochemical pActivity 4.93)
PD233502: FTL (biochemical pActivity 4.75); TP53 (biochemical pActivity 8.4); MAPT (biochemical pActivity 5.05)
ML032 Analog: FTL (biochemical pActivity 4.8)
ML032 Analog: FTL (biochemical pActivity 4.8)
WAY-332075: FTL (biochemical pActivity 4.8)
WAY-605042: FTL (biochemical pActivity 4.8); AMPC (biochemical pActivity 5.7)
PD226062: FTL (biochemical pActivity 4.8); GAA (biochemical pActivity 5.25)
DIETHYLTOLUAMIDE: FTL (biochemical pActivity 4.8); HPGD (biochemical pActivity 4.72)
PD226044: FTL (biochemical pActivity 4.8); NS1 (biochemical pActivity 5.55)
WAY-310710: FTL (biochemical pActivity 4.8); TGFBR1 (biochemical pActivity 7.72)
